Organism: Homo sapiens
Source: miEAA, miRWalk GO mature

microRNAs (21):
- hsa-miR-124-3p
- hsa-miR-218-5p
- hsa-miR-335-5p
- hsa-miR-128-3p
- hsa-miR-424-5p
- hsa-miR-378a-3p
- hsa-miR-26b-5p
- hsa-miR-34a-5p
- hsa-miR-497-5p
- hsa-miR-181a-5p
- hsa-miR-484
- hsa-miR-30b-5p
- hsa-miR-30c-5p
- hsa-miR-93-3p
- hsa-miR-3176
- hsa-miR-192-5p
- hsa-miR-148b-3p
- hsa-miR-10a-5p
- hsa-miR-101-3p
- hsa-miR-215-5p
- hsa-let-7b-5p

microRNA set: GO0032402 melanosome transport
